dentate gyrus development
Danio rerio, Gene Ontology annotations

The process whose specific outcome is the progression of the dentate gyrus over time, from its formation to the mature structure. The dentate gyrus is one of two interlocking gyri of the hippocampus. It contains granule cells, which project to the pyramidal cells and interneurons of the CA3 region of the ammon gyrus.

Identifier: GO:0021542
Parent terms: is a animal gross anatomical part developmental process; part of hippocampus development
Aspect: biological process
Evidence codes: ISS sequence or structural similarity

Genes annotated directly (1):
- fxr1 (FMR1 autosomal homolog 1): involved in, ISS
